alkalosis
Homo sapiens, Harmonizome dataset GeneRIF Biological Term Annotations

Depletion of acid or accumulation base in the body fluids. (Human Phenotype Ontology, HP_0001948)

Set type: biological term
Association: gene-biological term associations from literature-supported statements describing functions of genes
Measurement: association by literature curation

Genes (9):
- BSND (barttin CLCNK type accessory subunit beta)
- CLCNKB (chloride voltage-gated channel Kb)
- F2RL2 (coagulation factor II thrombin receptor like 2)
- KCNJ1 (potassium inwardly rectifying channel subfamily J member 1)
- KCNK2 (potassium two pore domain channel subfamily K member 2)
- NOS3 (nitric oxide synthase 3)
- PNOC (prepronociceptin)
- SARS1 (seryl-tRNA synthetase 1)
- TRPC4 (transient receptor potential cation channel subfamily C member 4)
